# CDK16 (cyclin dependent kinase 16)

Organism: Homo sapiens
Source: KEA3, HIPPIE library
Content: binding partners from HIPPIE

Interacting proteins (99):
KSR1 MELK CDK16 BAG6 BRCA1 FAM110A CFAP20DC APP CAMSAP2 CDK5R1 SEC24D CSNK2A1 CCNI PPP2CB SNX27 CDK5 SH3PXD2A CDK18 YWHAB GTF2F1 DENND1A CDK8 DEPDC1B ATRIP PPP2R2A
CBY1 SEC23A CCNYL1 UAP1 KCTD3 SPDYA CCNK PPM1H DENND4C CDK2 NADK HDAC4 TBC1D25 ZNF638 RTKN SH3BP4 PHLDB2 SRGAP2 TESK2 LMNA AGAP1 MAGI1 LIMA1 USP21 MIF4GD
ISG20L2 NUP54 SIPA1L1 TIAM1 S100A10 EIF4E2 SRSF12 FAM110B CDK17 SYDE1 EDC3 KIF13B AFDN PPP2R2D CDC25B MAPKAP1 PJA1 PTS RASAL2 CSNK2A2 ANKRD34A GIGYF1 MAST3 PLEKHA5 DCLK1
LRFN1 SH3KBP1 MCMBP KRT10-AS1 FBXO8 YWHAH APPBP2 SCLT1 CILK1 YWHAQ RAB3IP YWHAZ GAB2 NF1 KIF1C LARP7 PLEKHA7 HEXIM1 YWHAG CCNY XPO1 FAM53C PKM CGN
